Organism: Arabidopsis thaliana
Source: Gene Ontology annotations
Aspect: biological process
Evidence codes: IBA biological aspect of ancestor; IDA direct assay; IEA electronic annotation; IMP mutant phenotype

Genes annotated directly (9):
- ATYKT62 (Synaptobrevin family protein): involved in, IDA PMID:15919093; IDA PMID:24021022; IEA
- SGR4: involved in, IDA PMID:24021022; IBA
- SYP41 (syntaxin of plants 41): involved in, IDA PMID:15919093; IDA PMID:24021022; IBA; IEA
- SYP42 (syntaxin of plants 42): involved in, IDA PMID:24021022; IBA; IEA
- SYP43 (syntaxin of plants 43): involved in, IDA PMID:24021022; IBA; IEA
- SYP61 (syntaxin of plants 61): involved in, IDA PMID:15919093; IBA
- TNO1 (TGN-related, localized SYP41 interacting protein): involved in, IMP PMID:21521696
- VTI1B: involved in, IDA PMID:15919093; IDA PMID:24021022; IBA
- YKT61 (SNARE-like superfamily protein): involved in, IDA PMID:15919093; IEA

Genes annotated directly: involved in, IBA (30):
- AT1G16225 (Target SNARE coiled-coil domain protein)
- AT1G16230 (Target SNARE coiled-coil domain protein)
- ATSYP24 (syntaxin)
- GOS11 (golgi snare 11)
- GOS12 (golgi snare 12)
- MEMB11 (membrin 11)
- MEMB12 (membrin 12)
- NPSN11 (Putative plant snare 11)
- NPSN12 (Putative plant snare 12)
- NPSN13 (Putative plant snare 13)
- SYP111 (syntaxin of plants 111)
- SYP112 (syntaxin of plants 112)
- SYP121 (syntaxin of plants 121)
- SYP122 (syntaxin of plants 122)
- SYP123 (syntaxin of plants 123)
- SYP124 (syntaxin of plants 124)
- SYP125 (syntaxin of plants 125)
- SYP131 (syntaxin of plants 131)
- SYP132 (syntaxin of plants 132)
- SYP21 (syntaxin of plants 21)
- SYP23 (syntaxin of plants 23)
- SYP31 (syntaxin of plants 31)
- SYP32 (syntaxin of plants 32)
- SYP51 (syntaxin of plants 51)
- SYP52 (syntaxin of plants 52)
- SYP71 (syntaxin of plants 71)
- SYP72 (syntaxin of plants 72)
- SYP73 (syntaxin of plants 73)
- VAM3 (Syntaxin/t-SNARE family protein)
- VTI13

Further genes annotated to more specific terms (8):
- AT2G36300 (Integral membrane Yip1 family protein)
- AT3G52760 (Integral membrane Yip1 family protein)
- AT5G52270 (SNARE-like superfamily protein)
- GC6 (golgin Putative 6)
- SEC22 (Synaptobrevin family protein)
- SETH5 (transducin family protein / WD-40 repeat family protein)
- VCL1 (vacuoleless1 (VCL1))
- VPS41 (vacuolar protein sorting 41)

GO term: vesicle fusion
Fusion of the membrane of a transport vesicle with its target membrane.
Identifier: GO:0006906
Parent terms: is a vesicle organization; is a organelle membrane fusion; part of vesicle-mediated transport
Child terms with annotated genes: endosomal vesicle fusion (2); vesicle fusion with Golgi apparatus (5); vesicle fusion with vacuole (1); autophagosome-lysosome fusion (2)
